Organism: Mus musculus
Source: miEAA, miRTarBase mature

microRNAs (19):
- mmu-miR-297b-3p
- mmu-miR-297c-3p
- mmu-miR-3572-3p
- mmu-miR-466a-3p
- mmu-miR-466d-3p
- mmu-miR-466e-3p
- mmu-miR-466f-3p
- mmu-miR-466n-3p
- mmu-miR-466q
- mmu-miR-467b-3p
- mmu-miR-467c-3p
- mmu-miR-467d-3p
- mmu-miR-467e-3p
- mmu-miR-467f
- mmu-miR-467g
- mmu-miR-568
- mmu-miR-669c-3p
- mmu-miR-7013-3p
- mmu-miR-7217-5p

microRNA set: Myo7a
